# Alsterpaullone

Organism: Homo sapiens
Source: DSigDB
Evidence: kinase inhibitor profiling, RBC panel

Targets (11):
- GSK3A (glycogen synthase kinase 3 alpha): 0.97% of control activity at 0.5uM
- CDK2 (cyclin dependent kinase 2): 8.37% of control activity at 0.5uM
- CDK5 (cyclin dependent kinase 5): 7.98% of control activity at 0.5uM; 10.47% of control activity at 0.5uM
- MAP4K2 (mitogen-activated protein kinase kinase kinase kinase 2): 8.77% of control activity at 0.5uM
- NUAK1 (NUAK family kinase 1): 11.97% of control activity at 0.5uM
- CHEK2 (checkpoint kinase 2): 7.9% of control activity at 0.5uM
- MAP3K11 (mitogen-activated protein kinase kinase kinase 11): 11.81% of control activity at 0.5uM
- MAP4K4 (mitogen-activated protein kinase kinase kinase kinase 4): 4.47% of control activity at 0.5uM
- GSK3B (glycogen synthase kinase 3 beta): 2.68% of control activity at 0.5uM
- PHKG1 (phosphorylase kinase catalytic subunit gamma 1): 9.22% of control activity at 0.5uM
- MAP3K9 (mitogen-activated protein kinase kinase kinase 9): 10.49% of control activity at 0.5uM
